# L1-L2 lethargus Ce

Organism: Caenorhabditis elegans
Source: WormBase development annotations

The stage during L1-L2 molt when an animal becomes lethargic, ceases pharyngeal pumping and synthesizes new cuticle under the old.

Genes expressed at this stage (1):
- kin-29 (Serine/threonine-protein kinase kin-29): WBPaper00059584

Genes expressed at this stage: WBPaper00045617 (8):
- ins-6 (putative insulin-like peptide beta-type 5)
- ins-5 (Putative insulin-like peptide beta-type 6)
- ins-3 (putative insulin-like peptide beta-type 3)
- daf-28 (uncharacterized protein)
- ins-26 (INSulin related)
- ins-9 (INSulin related)
- ins-7 (Insulin-like peptide 7;putative insulin-like peptide beta-type 4)
- ins-4 (putative insulin-like peptide beta-type 1)

Identifier: WBls:0000025
Parent terms: is a occurrent; is a C. elegans life stage occurring during larval stage; part of L1-L2 molt Ce
